Organism: Mus musculus
Source: Gene Ontology annotations
Aspect: biological process
Evidence codes: IBA biological aspect of ancestor; IEA electronic annotation; IMP mutant phenotype; ISO sequence orthology; ISS sequence or structural similarity

Genes annotated directly (15):
- Araf (Araf proto-oncogene, serine/threonine kinase): involved in, ISS; IEA; ISO
- Fbxo9 (F-box protein 9): involved in, ISS; IEA; ISO
- Flcn (folliculin): acts upstream of or within, IMP (regulates TOR signaling) PMID:19843504
- Gba1 (glucosylceramidase beta 1): involved in, IMP PMID:27378698; ISS; IEA; ISO
- Gna12 (guanine nucleotide binding protein, alpha 12): involved in, IMP PMID:22609986; IEA; ISO
- Lamtor3 (late endosomal/lysosomal adaptor, MAPK and MTOR activator 3): involved in, IEA
- Rheb (Ras homolog enriched in brain): involved in, IMP PMID:19258434
- Ros1 (Ros1 proto-oncogene, receptor tyrosine kinase): involved in, ISS; IBA; ISO
- Sack1d (scaffolding CK1 anchoring protein D): involved in, ISS; IBA; IEA; ISO
- Slc7a1 (solute carrier family 7 (cationic amino acid transporter, y+ system), member 1): involved in, ISO
- Slc7a3 (solute carrier family 7 (cationic amino acid transporter, y+ system), member 3): involved in, ISO
- Tmem127 (transmembrane protein 127): acts upstream of or within, IMP PMID:24334765 | involved in, IBA
- Trem2 (triggering receptor expressed on myeloid cells 2): involved in, IMP (occurs in bone marrow macrophage) PMID:28802038
- Tti1 (TELO2 interacting protein 1): involved in, ISS; IEA; ISO
- Zmpste24 (zinc metallopeptidase, STE24): acts upstream of or within, IMP PMID:18443001

Genes annotated directly: involved in, IEA; ISO (5):
Rragc, Rragb, Gpat3, Pkhd1, Tbck

Further genes annotated to more specific terms (153):
Akt1, Akt1s1, Akt3, Alg13, Arf5, Armh4, Atm, Atp6ap1, Atp6v0c, Atp6v0d1, Atp6v1a, Atp6v1d, Atp6v1e1, Atxn3, Bmal1, Btrc, C9orf72, Castor1, Castor2, Ccl5, Clec16a, Cryba1, Csnk1a1, Ctns, Cul1,
Cul3, Ddit4, Depdc5, Deptor, Dgkq, Dyrk3, Endog, Ep300, Epm2a, F10, F3, F7, Fnip1, Fnip2, Foxp1, Gabarap, Gas6, Golph3, Gpr137, Gpr137b, Gpr137c, Gpr155, Gsk3a, Gsk3b, Hdac3,
Hif1a, Htr6, Itfg2, Kdr, Kics2, Klhl22, Kptn, Lamtor1, Lamtor2, Lamtor4, Lamtor5, Lars1, Lep, Lin28a, Mapk3, Mapkapk5, Mat2a, Minar1, Mios, Mlst8, Mtm1, Mtor, Nckap1l, Nlk, Nmt1,
Npc1, Nprl2, Nprl3, Ogt, Otub1, Otud5, Otud7b, Pdcd6, Peli1, Pih1d1, Pim1, Pip4p1, Prex1, Prex2, Prkaa1, Prkaa2, Prkaca, Prkacb, Prmt1, Psenen, Pten, Rbx1, Reln, Rhebl1, Rictor,
Rnf152, Rnf167, Rps6ka1, Rps6kb1, Rptor, Rraga, Rragd, Samtor, Sar1a, Sar1b, Sec13, Seh1l, Sesn1, Sesn2, Sesn3, Sh3bp4, Shq1, Sik3, Sirt1, Slc38a9, Smcr8, Spaar, Src, Srms, Stambpl1,
Sting1, Stk11, Syk, Szt2, Tbc1d7, Tbk1, Tnfaip8l1, Tsc1, Tsc2, Tulp3, Ube2d1, Ube2n, Ube2w, Ube3a, Ubr1, Ubr2, Usp32, Usp4, Usp7, Usp9x, Vhl, Wac, Wdr24, Wdr59, Xbp1,
Ywhag, Ywhaz, Zdhhc3

GO term: regulation of TOR signaling
Any process that modulates the frequency, rate or extent of TOR signaling.
Identifier: GO:0032006
Synonyms: regulation of target of rapamycin signaling pathway; regulation of target of rapamycin signalling pathway; regulation of TOR signaling pathway; regulation of TOR signalling pathway
Parent terms: is a regulation of intracellular signal transduction
Regulates: regulates TOR signaling
Child terms with annotated genes: negative regulation of TOR signaling (93); positive regulation of TOR signaling (101); regulation of TORC1 signaling (119); regulation of TORC2 signaling (13)
